Organism: Homo sapiens
Source: ChEA3 tissue library, lung
Content: genes co-expressed with the factor in samples of this tissue

Co-expressed genes (300):
ST13P21 RP11-815I22.1 AC144838.2 SSU72P1 CTD-2158P22.4 AC010894.4 RP3-466I7.1 RPL23AP90 RP11-640N20.1 AP003385.2 NUTF2P8 RPS3AP4 RP1-161C16.1 SCB-64M4.1 AHCYP5 AC068724.1 RP11-101K23.1 CTBP2P6 AC007395.4 PRPF38AP2 TBC1D3JP RP11-263C16.2 RPL17P25 RPL5P6 CTBP2P4
HLA-T RP11-419N10.5 PABPC1P10 CH507-236L23.2 CH507-338C24.2 CCT7P1 DDX50P2 TIMM9P2 RP1-249H1.3 AC009022.1 SEPTIN7P8 HNRNPCP7 SUMO2P3 KCNIP4 RP11-170N16.1 NPM1P17 ZNF807P HMGB1P19 RP11-16E18.1 PARP4P3 LSP1P3 UBA52P5 RPL5P25 SNRPCP3 TRBV25-1
RP11-1217F2.22 RP11-232L2.1 RPL21P13 TOX4P1 CTC-308K20.4 RPL12P14 PRMT9 RBBP4P5 RP5-862P8.3 RBBP4P4 ACTL10 H3P12 ZNF569 WARS1P1 BTF3P10 RP11-302B13.1 STIP1P3 RPS5P2 MLH1 TUBB3P1 AC069282.6 AC079807.3 KRTAP2-1 RSL24D1P9 RP11-322L17.1
RP11-106J23.1 PPIAP24 AC145141.1 CDK2AP2P1 RPL21P67 CYCSP45 RP11-342M1.7 CTD-2312P21.1 RP11-119H12.5 RP11-852E15.1 HMGN2P30 PCOTH PIGY RPL30P7 RNFT1P3 GPR152 CH507-42P11.2 PES1P1 HNRNPA1P5 AC002056.3 CTD-2561J22.1 RP13-977J11.5 RBPJP6 TRAJ49 ZNF845
RPL12P27 RP11-646I19.1 MKRN6P RPSAP18 TADA1 EEF1B2P1 RP11-129B9.2 GNRHR2P1 UBQLN2 ZNF274 GPATCH3 UNC93B3 NPM1P31 APEX1 KLHL17 SPRN DDX23 RP11-265B8.5 RP11-58A11.2 RASL10A RPL7AP26 OCM AC092573.2 PARP4P2 RP11-766H1.1
SNRPCP4 RPL23AP48 PARP16 EIF4HP1 RPL23AP55 PITPNB RP11-314N13.10 BBS12 ABCA11P MIS12 AC009474.2 ZNF691 TOP3B TRBJ1-2 AC079248.1 DUS2 ZFP1 RPL24P7 MAMSTR SUMO1P4 DDX52 USP39 CEACAM1 FIP1L1 RP11-110J1.2
FAM217B CDPF1 ZNF709 RP11-963H1.1 PJVK HDGFP1 KRTAP10-4 BLM ALKBH1 EIPR1 RP1-159A19.3 MESTP3 RPL5P14 MYL6P1 PFN1P10 ARX HMGN4 CTD-2036J7.1 RFTN1P1 TPI1P2 ERICH6 RP13-88F20.1 ANGPTL6 PMCHL2 VCP
NME2P1 NPM1P29 NPM1P18 KLHL11 MRPL38 RPSAP44 CCDC51 SLC7A5P1 SART3 CTD-2560C21.1 RRP9 PUS7 REEP4 RP3-468K18.6 POMGNT2 PIGO TRAJ45 RP11-330L19.2 RBAK-RBAKDN ADPRM YBEY HNRNPC UBA52P8 MARS1 RAB9A
YEATS4 IMMT CTC-398G3.6 RP11-572F4.1 TTLL13 RP11-24M17.3 RP11-166B2.1 DOHH RP3-339A18.3 HDHD5 PRPSAP2 MSH2 BATF3 ZSCAN21 DUSP8P5 ZNF346 RPS15AP1 UTP18 CNOT11 MAK16 SNRPEP3 SLC71A1 EIF2B1 LIPT2 MEMO1P1
PIM2 LDHB ZNF92 BTF3P4 KPNA2 NDUFB8P2 ALG1L7P HSPA8P4 NUP88 EFL1 ZNF146 TTC24 SNRNP40 CDK8 OIP5 TMX1 SNRPA PYCR3 RRN3 UNG COPS3 LMAN2L TXLNG SAMD15 ATP5F1B
PRMT1 BDH2P1 RP11-678D18.1 RPS3AP53 ZNF671 NDOR1 SLC27A2 ABCB7 RPL23AP46 SAPCD2P3 GARIN5A AC066615.1 RP11-883G10.1 TRMT2A TRIM37 XPOTP1 RSAD1 NAP1L4 EFTUD2 COQ2 SUPT16H C1QBP HNRNPF SEPHS1 CDC73
RFC5 HSD17B3 PRIM1 AC092580.1 TMCO6 CENPO BTBD10 DYM BCCIP LSM14A ALG6 TXK KRT18P3 CTD-2192J16.20 SYN1 SHKBP1 POLR2B TRBJ1-3 NPM1P30 MRPS35 GOT2P2 PPP1R3D LRIF1 C8orf33 PPAT

Transcription factor: ZNF30 (zinc finger protein 30)
